Transcription factor: ETV5 (ETS variant transcription factor 5)
Species: Homo sapiens
Database: ChEA3 tissue library, fibroblast
Content: genes co-expressed with the factor in samples of this tissue

Co-expressed genes (300):
PSMA6P2, CLXN, ZNF619, AC006978.6, TRMT112P6, RP11-443I9.1, AC016700.4, ANP32BP1, AL360294.1, HNRNPA1P63, STAG3L2, MLPH, APOC4-APOC2, RP4-725G10.3, HPRT1, OR6R2P, CENPA, AP4S1, NRP2, CTD-2186M15.1, LRATD1, PEX1, SLC30A6, MMD, CCNI,
PFDN2, PTGES3P1, TIMM10B, SLC30A3, ABCB9, SAMD11, SETP22, KTN1, DBI, UQCC1, TMEM69, CD33, SETP3, TRIM69, RP11-2I17.1, ZNF470, MFF, RP11-745O10.4, GSTZ1, COX6B2, NPAP1, TRIM66, CFHR1, TUBA4A, CP,
RPS4XP1, NALF1, TMEM40, SLC12A8, OPA3, NME6, RNF216P1, FBXO27, MRPL20, SOBP, TRPC3, P2RX4, ZBED8, BCL2L15, RAB26, FFAR1, CACNA1F, UBA52, MTHFD1L, RAX2, UNC79, AFG2A, ANKRD35, TRIM54, GPAT3,
PTGES3L, TBXAS1, PTGES2, TRIM36, EIF2B4, GABRQ, MUTYH, SAP130, TPSB2, RPH3AL, TSNAX, RCC1, TOGARAM2, RHBDF2, SMIM12, ZMAT2, LCN12, COX7C, ZFYVE26, POFUT4, GPAT4, SPP2, PGAM1, ISY1, FREM2,
ALG1L14P, SLC25A34, CDHR4, TAF2, TREX2, AC093166.3, SPEN, CSAD, CYP3A43, RAB5IF, GNB1L, DCBLD2, BTG3, AC079767.3, SUCLG1, RP3-432I18.1, DNAJC9, VPS37D, SORD2P, BIRC5, C1DP1, RP4-635A23.3, ARFRP1, POP5, POLR2J2,
STK32C, OR10A5, MANEAL, RBM17, AC069213.4, RUMY1, CTB-50L17.14, GCKR, DSN1, EMC10, AC073551.1, SLC22A11, NDUFAB1P1, NEK2P2, OR4G2P, PRB2, OR4G4P, TIMELESS, TPT1P10, RP11-430H12.2, MRE11, NGDN, RP11-597G23.1, CYP4B1, GNG7,
FOXN2, FAM107B, PKD1P6, RP11-617J18.1, SPRTN, DOCK8, MYEOV, ZNF672, ARMC1, AURKA, TCIRG1, TMEM17, COX5A, EIF3K, CDCA2, SLC19A3, SSR3, CFAP45, VOPP1, AC104389.32, UCHL1, DIRAS2, CTC-360J11.7, LIMS1, TERF2IP,
NFS1, AL132640.1, E2F7, RNASEH2C, PSME2, CCDC39, C2orf69, KRT18P61, RP11-480I12.2, PARP12, SETD6, SKA1, STARD7, ERCC6L, PTK6, PRPF19, GEN1, EDEM3, FOXN3, RP11-463M14.1, CARM1LP, SIPA1L3, GAS2L3, NPAS3, OGFOD1,
CALCRL, GPHRB, SNX25P1, ACSM4, THG1L, CTB-63M22.1, TESK2, GNG5P3, CDC27, P2RX5-TAX1BP3, CYCSP51, SMC6, ACOX3, TMEM97, CIMIP5, CLCN3, RFK, MGME1, RAC1, SUPT7L, LRRC36, SH3RF2, LLPH, FAM78A, AFMID,
CHCHD10, OR7E31P, SLC31A1, RP11-730A19.5, MRPL14, USP1, RNF112, DYRK3, ACD, NUSAP1, SLC20A1, C7orf25, ACTMAP, FBXO45, TMEM45B, SEPTIN9, PUM2, CENPF, TRPM6, FRMD4A, RP3-403A15.5, ST18, LDLRAP1, KIF20B, TRPM3,
NDUFA10, KIF11, CDC20, FHIT, ENDOD1, ANKRD44, KANSL3, MTMR6, LYSMD2, PSMA6, MCUR1, NT5E, CTB-167G5.6, TMEM158, AIM2, RP11-19G24.2, ICOSLG, LRP8, GCFC2, NCEH1, CDCA8, TSPAN19, SPTSSA, PDZK1P1, PSMD2,
CBX5, SYTL1, RP11-80H18.3, MTFR2, FANCI, TRMT6, ABHD10, RPS7P1, TVP23CP2, RPL29P19, CYTH4, RP11-380G5.3, SART3, AC009238.6, ZDHHC7, STAU1, MT2A, LYSMD4, PLAUR, GINS2, PEX26, MELK, REST, RP11-22B10.3, HSPA9
